Organism: Caenorhabditis elegans
Source: WormEnrichr library GO Cellular Component GeneRIF
Set type: genes linked to the term through PubMed papers that mention both

Genes (16):
agef-1, apa-2, apg-1, aps-2, arf-5, dab-1, dpy-23, fcho-1, itsn-1, let-23, mig-14, ncap-1, rab-5, rme-6, unc-101, vps-41

Gene list: clathrin adaptor complex (GO:0030131)
